MAS1 (Saccharomyces cerevisiae): relations recorded in curated interaction databases

MAS1 interacts with CCR4 (BioGRID) [PMID 29158339]; COX20 (BioGRID) [PMID 27550809]; DIS3 (IntAct/BioGRID) [PMID 11805826, 16429126]; DPH5 (IntAct) [PMID 16429126]; NAB2 (BioGRID) [PMID 19840948]; RNR3 (IntAct/BioGRID) [PMID 11805837]; RPL30 (IntAct) [PMID 16429126]; RPS3 (IntAct) [PMID 16429126]; SMC4 (IntAct/BioGRID) [PMID 11805826, 16429126]; SSA2 (IntAct) [PMID 16429126].
MAS1 is affected by zinc(2+) (IntAct) [PMID 14681455].